Organism: Homo sapiens
Source: MSigDB 2026.2.Hs, GO biological process

Members (7):
- OTOR (otoraplin)
- SOX9 (SRY-box transcription factor 9)
- SOX6 (SRY-box transcription factor 6)
- SOX5 (SRY-box transcription factor 5)
- WNT7A (Wnt family member 7A)
- MGP (matrix Gla protein)
- BMP1 (bone morphogenetic protein 1)

Gene list: GOBP_CARTILAGE_CONDENSATION
cartilage condensation
Exact source: GO:0001502
